Organism: Gallus gallus
Source: Gene Ontology annotations
Aspect: biological process
Evidence codes: IBA biological aspect of ancestor; IEA electronic annotation; ISS sequence or structural similarity

Genes annotated directly (7):
- APOB (apolipoprotein B): involved in, IBA
- CD36 (CD36 molecule): involved in, IBA; IEA
- SURF4 (surfeit 4): involved in, IEA; ISS
- UNC119 (unc-119 lipid binding chaperone): involved in, IBA; IEA
- UNC119B (unc-119 lipid binding chaperone B): involved in, IBA; IEA
- VMP1 (vacuole membrane protein 1): involved in, IEA
- ZDHHC17 (zinc finger DHHC-type containing 17): involved in, IEA

GO term: lipoprotein transport
The directed movement of any conjugated, water-soluble protein in which the nonprotein group consists of a lipid or lipids, into, out of or within a cell, or between cells, by means of some agent such as a transporter or pore.
Identifier: GO:0042953
Parent terms: is a protein transport; is a lipoprotein localization
